Cochlear_hair_cell
Homo sapiens, Enrichr library Jensen TISSUES

Set type: genes or proteins expressed in a tissue or cell type
Resource: http://tissues.jensenlab.org/

Genes (37):
- ACTG1 (actin gamma 1)
- ADGRV1 (adhesion G protein-coupled receptor V1)
- ATOH1 (atonal bHLH transcription factor 1)
- BARHL1 (BarH like homeobox 1)
- CABP2 (calcium binding protein 2)
- CACNA1D (calcium voltage-gated channel subunit alpha1 D)
- CDH23 (cadherin related 23)
- CLRN1 (clarin 1)
- ELMOD1 (ELMO domain containing 1)
- ELMOD3 (ELMO domain containing 3)
- EPS8 (EGFR pathway substrate 8, signaling adaptor)
- ESPN (espin)
- GFI1 (growth factor independent 1 transcriptional repressor)
- HARS1 (histidyl-tRNA synthetase 1)
- HES5 (hes family bHLH transcription factor 5)
- KCNMA1 (potassium calcium-activated channel subfamily M alpha 1)
- KCNQ4 (potassium voltage-gated channel subfamily Q member 4)
- KNCN (kinocilin)
- LHFPL5 (LHFPL tetraspan subfamily member 5)
- MSRB3 (methionine sulfoxide reductase B3)
- MYO7A (myosin VIIA)
- NTF3 (neurotrophin 3)
- PCDH15 (protocadherin related 15)
- POU4F3 (POU class 4 homeobox 3)
- PTPRQ (protein tyrosine phosphatase receptor type Q)
- SLC17A8 (solute carrier family 17 member 8)
- STT3A (STT3 oligosaccharyltransferase complex catalytic subunit A)
- TMC1 (transmembrane channel like 1)
- TMC2 (transmembrane channel like 2)
- TMC3 (transmembrane channel like 3)
- TMIE (transmembrane inner ear)
- TPRN (taperin)
- USH1C (USH1 protein network component harmonin)
- USH2A (usherin)
- USP53 (ubiquitin specific peptidase 53)
- VEZT (vezatin, adherens junctions transmembrane protein)
- WHRN (whirlin)
